Organism: Homo sapiens
Source: Enrichr library Orphanet Augmented 2021
Set type: genes associated with a disease
Resource: http://www.orphadata.org/

Genes (101):
ACD, ADISSP, ADRM1, ALG3, AP2S1, APEX2, APRT, ARF1, ARMC7, AUP1, AURKAIP1, B4GALT3, BABAM1, BANF1, BBLN, BRMS1, C11orf98, C19orf53, CCDC137, CDK2AP2, CFL1, CHMP1A, CIAO2B, COMMD5, COPE,
CUTA, DDX39A, DPM2, DPM3, ELOF1, EXOSC4, EXOSC5, FAM174C, GEMIN7, GET3, GFUS, HSD17B10, KXD1, LAGE3, LSM10, LSM4, LYPLA2, METTL26, MIEN1, MRPL28, MRPL53, MRPL55, MRPS12, MRPS2, MRPS34,
MYG1, NAA10, NDUFB11, NHP2, NR2C2AP, NTMT1, NUBP2, OTUB1, OXLD1, PAXX, PDRG1, PFN1, PIH1D1, POLR2G, POP7, PPP1CA, PPP1R35, PPP4C, PRELID1, PSMB3, PSMG3, RFXANK, RPP21, RPP25L, RPS19BP1,
RPUSD1, SCAMP3, SDF2L1, SF3B4, SHARPIN, SLC25A39, SNAPC2, SNRPB, SSNA1, STRA13, SURF2, THOC6, TIMM17B, TMEM208, TMEM222, TOR2A, TRMT112, TSSC4, UBL7, URM1, WDR83OS, YDJC, YIF1B, ZDHHC12, ZNF581,
ZNRD2

Gene list: Congenital muscular dystrophy with intellectual disability and severe epilepsy ORPHA:329178
